Pathway Commons Protein-Protein Interactions
Organism: Homo sapiens
Source: Harmonizome
Protein-protein interactions from low-throughput or high-throughput studies aggregated by Pathway Commons from the following databases: Reactome, NCI Pathways, PhosphoSite, HumanCyc, HPRD, PANTHER, DIP, BioGRID, IntAct, BIND, Transfac, MiRTarBase, Drugbank, Recon X, Comparative Toxicogenomics Database, and KEGG

## ARHGDIG
Rho GDP dissociation inhibitor (GDI) gamma. The GDP-dissociation inhibitors (GDIs) play a primary role in modulating the activation of GTPases by inhibiting the exchange of GDP for GTP. See ARHGDIB (MIM 602843).[supplied by OMIM, Nov 2010] (NCBI Entrez Gene Database, 398)
Genes: CDC42, RAC1, RHOA, RHOB, RHOG, RHOH

## ABRACL
ABRA C-terminal like.  (NCBI Entrez Gene Database, 58527)
Genes: UBC

## OLIG3
oligodendrocyte transcription factor 3.  (NCBI Entrez Gene Database, 167826)
Genes: TCF12

## ACOT4
acyl-CoA thioesterase 4.  (NCBI Entrez Gene Database, 122970)
Genes: PEX5

## PRLH
prolactin releasing hormone.  (NCBI Entrez Gene Database, 51052)
Genes: PRLHR

## FAM212B
family with sequence similarity 212, member B.  (NCBI Entrez Gene Database, 55924)
Genes: APP, LNX1

## ZNF138
zinc finger protein 138.  (NCBI Entrez Gene Database, 7697)
Genes: UBC

## PYDC1
PYD (pyrin domain) containing 1.  (NCBI Entrez Gene Database, 260434)
Genes: PYCARD, WDR82

## ZNF646
zinc finger protein 646.  (NCBI Entrez Gene Database, 9726)
Genes: MDFI, NINL, TRAF2, UBC, UBE2I

## LRFN1
leucine rich repeat and fibronectin type III domain containing 1.  (NCBI Entrez Gene Database, 57622)
Genes: DLG4, RGS2, UBC, YWHAB, YWHAG

## FAM151A
family with sequence similarity 151, member A.  (NCBI Entrez Gene Database, 338094)
Genes: APP

## FAM204A
family with sequence similarity 204, member A.  (NCBI Entrez Gene Database, 63877)
Genes: SMYD1, UBC

## CNPY4
canopy FGF signaling regulator 4.  (NCBI Entrez Gene Database, 245812)
Genes: ARL4D, NRF1, TLR4

## OSR1
odd-skipped related transciption factor 1.  (NCBI Entrez Gene Database, 130497)
Genes: EGLN1, TGFBR1, TGFBR2, UBC, VHL

## TMEM129
transmembrane protein 129, E3 ubiquitin protein ligase.  (NCBI Entrez Gene Database, 92305)
Genes: UBC

## IGHA2
immunoglobulin heavy constant alpha 2 (A2m marker).  (NCBI Entrez Gene Database, 3494)
Genes: CDK14, CDK2AP1, NUAK1

## GAGE2D
G antigen 2D.  (NCBI Entrez Gene Database, 729408)
Genes: GMCL2

## SPRYD7
SPRY domain containing 7.  (NCBI Entrez Gene Database, 57213)
Genes: NRF1, UBC

## NMB
neuromedin B.  (NCBI Entrez Gene Database, 4828)
Genes: NMBR, TPP1

## ZNF879
zinc finger protein 879.  (NCBI Entrez Gene Database, 345462)
Genes: UBC

## NEMF
nuclear export mediator factor.  (NCBI Entrez Gene Database, 9147)
Genes: NOP56, RPL11, UBC, ZNF622

## FAM45A
family with sequence similarity 45, member A.  (NCBI Entrez Gene Database, 404636)
Genes: ALDH2, TMEM256

## PET117
PET117 homolog (S. cerevisiae).  (NCBI Entrez Gene Database, 100303755)
Genes: UBC

## C2CD2L
C2CD2-like.  (NCBI Entrez Gene Database, 9854)
Genes: EPB41, UBC

## NANOS1
nanos homolog 1 (Drosophila).  (NCBI Entrez Gene Database, 340719)
Genes: CTNND1, GRIN1, GRIN2D, PUM2

## TCAIM
T cell activation inhibitor, mitochondrial.  (NCBI Entrez Gene Database, 285343)
Genes: NRF1

## LRRC20
leucine rich repeat containing 20.  (NCBI Entrez Gene Database, 55222)
Genes: NRF1, UBC

## TMEM92
transmembrane protein 92.  (NCBI Entrez Gene Database, 162461)
Genes: BAG3, UBR5

## AEN
apoptosis enhancing nuclease.  (NCBI Entrez Gene Database, 64782)
Genes: NKX3-1, UBC

## ALG9
ALG9, alpha-1,2-mannosyltransferase. This gene encodes an alpha-1,2-mannosyltransferase enzyme that functions in lipid-linked oligosaccharide assembly. Mutations in this gene result in congenital disorder of glycosylation type Il. Multiple transcript variants encoding different isoforms have been found for this gene. [provided by RefSeq, Dec 2008] (NCBI Entrez Gene Database, 79796)
Genes: BHMT, H2AX, UBC

